# L-threonine catabolic process

Organism: Mus musculus
Source: Gene Ontology annotations
Aspect: biological process
Evidence codes: IBA biological aspect of ancestor; IDA direct assay; IEA electronic annotation

The chemical reactions and pathways resulting in the breakdown of L-threonine.

Genes annotated directly (4):
- Gcat (glycine C-acetyltransferase (2-amino-3-ketobutyrate-coenzyme A ligase)): involved in, IEA
- Sds (serine dehydratase): involved in, IBA
- Sdsl (serine dehydratase-like): involved in, IBA
- Tdh (L-threonine dehydrogenase): acts upstream of or within, IDA PMID:21896756 | involved in, IDA PMID:26492815; IBA

Identifier: GO:0006567
Synonyms: threonine breakdown; threonine catabolism; threonine degradation
Parent terms: is a L-threonine metabolic process; is a amino acid catabolic process; is a proteinogenic amino acid catabolic process
